myoblast differentiation
Gallus gallus, Gene Ontology annotations

The process in which a relatively unspecialized cell acquires specialized features of a myoblast. A myoblast is a mononucleate cell type that, by fusion with other myoblasts, gives rise to the myotubes that eventually develop into striated muscle fibers.

Identifier: GO:0045445
Synonyms: myoblast cell differentiation
Parent terms: is a cell differentiation; part of muscle structure development
Child terms with annotated genes: myoblast fate commitment (1); myoblast development (2); cardiac muscle cell myoblast differentiation (9)
Aspect: biological process
Evidence codes: IDA direct assay; IEA electronic annotation; IMP mutant phenotype; TAS traceable author statement

Genes annotated directly (5):
- ANKRD1 (ankyrin repeat domain 1): involved in, IMP (occurs in skeletal muscle myoblast) PMID:24644428
- APOA1 (apolipoprotein AI): involved in, TAS PMID:12891703
- ITGB1 (integrin subunit beta 1): involved in, IMP PMID:34427057
- MYOG (myogenin): involved in, IMP (occurs in limb bud mesenchyme) PMID:22510437
- WNT11 (Wnt family member 11): involved in, IDA (occurs in forelimb bud; results in acquisition of features of fast muscle myoblast) PMID:12810597

Genes annotated directly: involved in, IEA (6):
- IGF1 (insulin like growth factor 1)
- HINFP (histone H4 transcription factor)
- DDX17 (DEAD-box helicase 17)
- MAML1 (mastermind like transcriptional coactivator 1)
- RB1 (RB transcriptional corepressor 1)
- MAPK12 (mitogen-activated protein kinase 12)

Further genes annotated to more specific terms (12):
- MYOCD (myocardin)
- SRF (serum response factor)
- REST (RE1 silencing transcription factor)
- TCF7L2 (transcription factor 7-like 2 (T-cell specific, HMG-box))
- NOTCH1 (notch 1)
- NRG1 (neuregulin 1)
- TBX2 (T-box transcription factor 2)
- RBPJ (recombination signal binding protein for immunoglobulin kappa J region)
- TBXT (T-box transcription factor T)
- SDC1 (syndecan 1)
- GREM1 (gremlin 1, DAN family BMP antagonist)
- MEGF10 (multiple EGF like domains 10)
